Organism: Homo sapiens
Source: Harmonizome dataset GeneRIF Biological Term Annotations
Set type: biological term
Association: gene-biological term associations from literature-supported statements describing functions of genes
Measurement: association by literature curation

Genes (47):
ATR, ATRX, CDKN1A, CHEK1, CHTF18, DGKH, DGKQ, DRD3, EDN1, EDNRA, EDNRB, EPB41L3, FANCD2, GPSM3, IL11, MAPK1, MAPK3, MMP1, OCLN, PAXIP1, PCNA, POLH, POLI, POLK, POLN,
POLQ, PRKCA, PRKCD, PRKCE, PRKCH, PRKCZ, PRKD1, RAD18, RAD52, RALA, RCHY1, REV1, REV3L, RFC1, SELP, SFN, VCP, WRN, XPA, YWHAB, YWHAG, YWHAH

Gene set: eta
